# Abnormal Heart Looping (MP:0000269)

Organism: Mus musculus
Source: Enrichr library KOMP2 Mouse Phenotypes 2022
Set type: genes associated with a phenotype
Resource: https://www.mousephenotype.org/

Genes (16):
- Bicc1 (BicC family RNA binding protein 1)
- Flnc (filamin C, gamma)
- Glmn (glomulin, FKBP associated protein)
- Hyls1 (HYLS1, centriolar and ciliogenesis associated)
- Ift43 (intraflagellar transport 43)
- Ift52 (intraflagellar transport 52)
- Krit1 (KRIT1, ankyrin repeat containing)
- Nr6a1 (nuclear receptor subfamily 6, group A, member 1)
- Pcgf1 (polycomb group ring finger 1)
- Pibf1 (progesterone immunomodulatory binding factor 1)
- Pigq (phosphatidylinositol glycan anchor biosynthesis, class Q)
- Slc30a9 (solute carrier family 30 (zinc transporter), member 9)
- Tbx20 (T-box 20)
- Tedc1 (tubulin epsilon and delta complex 1)
- Tgds (TDP-glucose 4,6-dehydratase)
- Vcan (versican)
